Structure: MSpppppa
Species: Caenorhabditis elegans
Database: WormBase anatomy annotations
Description: Embryonic cell of pedigree MSpppppa.
Identifier: WBbt:0006261
Parent terms: is a body wall muscle cell from MS lineage; is a embryonic cell; is a DMR muscle

Genes expressed here (4):
- elt-6 (Transcription factor elt-6): WBPaper00004833
- hlh-1 (Myoblast determination protein 1 homolog): WBPaper00001358
- ceh-41 (Homeobox domain-containing protein): WBPaper00040986
- egl-18 (Putative transcription factor egl-18): WBPaper00004833
